microRNA set: GO0035066 positive regulation of histone acetylation
Species: Mus musculus
Database: miEAA, miRWalk GO mature

microRNAs (6):
mmu-miR-15a-5p mmu-miR-297a-5p mmu-miR-30e-5p mmu-miR-324-3p mmu-miR-7b-5p mmu-miR-9-5p
